# rDNA heterochromatin

Organism: Saccharomyces cerevisiae S288C
Source: Gene Ontology annotations
Aspect: cellular component
Evidence codes: IDA direct assay

A region of heterochromatin located at the rDNA repeats in a chromosome.

Genes annotated directly (11):
- NAN1 (Nan1p): located in, IDA PMID:15489292
- UTP15 (snoRNA-binding rRNA-processing protein UTP15): located in, IDA PMID:15489292
- UTP9 (Utp9p): located in, IDA PMID:15489292
- UTP5 (Utp5p): located in, IDA PMID:15489292
- UTP8 (Utp8p): located in, IDA PMID:15489292
- SPT5 (transcription elongation factor SPT5): located in, IDA PMID:16908835
- UTP10 (snoRNA-binding rRNA-processing protein UTP10): located in, IDA PMID:15489292
- NSI1 (Nsi1p): located in, IDA PMID:22362748
- FOB1 (replication fork barrier binding protein FOB1): located in, IDA PMID:22362748
- SPT4 (transcription elongation factor SPT4): located in, IDA PMID:16908835
- HMO1 (Hmo1p): located in, IDA PMID:18451108

Identifier: GO:0033553
Synonyms: ribosomal DNA heterochromatin
Parent terms: is a heterochromatin
